Organism: Homo sapiens
Source: DisGeNET, all sources
Class: Disease or Syndrome

Score 0.3 or more (11):
- RBP3 (retinol binding protein 3)
- SERPINF1 (serpin family F member 1)
- ALB (albumin)
- CALB2 (calbindin 2)
- CRYAA (crystallin alpha A)
- CRYBB2 (crystallin beta B2)
- HSPA9 (heat shock protein family A (Hsp70) member 9)
- SAG (S-antigen visual arrestin)
- SOD2 (superoxide dismutase 2)
- TNF (tumor necrosis factor)
- TNFRSF1A (TNF receptor superfamily member 1A)

Score 0.1 to 0.3 (48):
IL6, IL1B, IL17A, IL1A, CCL2, TLR4, HLA-DQA1, HLA-DQB1, ICAM1, ANXA1, ARG1, NR3C1, IL18, CXCL10, CCL5, CX3CL1, AQP1, AQP4, ASS1, CCR5, CX3CR1, KCNJ10, RELA, SNCB, TJP1,
VIP, AOC3, ICOS, NOD2, HLA-DRB1, CAPN5, FAS, FASLG, NLRP3, CASP10, DNASE1L3, GPR35, HLA-B, IL10, MST1, PRKCD, TCF4, IKBKG, RASGRP1, NLRP1, MBTPS2, BTNL2, NLRC4

Score below 0.1, mostly text-mined (188):
IFNG, HLA-A, CRP, RBM45, IL23R, IL27, ACE, CFH, IL2, MYD88, IL17D, MIR146A, MIR155, AHR, AIF1, AIRE, CYP27B1, CFI, IFNA1, IFNA2, IFNA13, IL1RN, KIR3DL1, MC5R, PDCD1,
SERPINA1, S100A8, S100A12, TGFB2, THBD, TLR2, CDR3, SIRT1, CD274, IL22, FOXP3, MYDGF, IGAN1, MIR21, MIR223, MICA, ADM, ACAN, AKR1B1, AMD1, AMD1P2, ANGPT1, ANXA11, APCS, XIAP,
OPN1SW, BRAF, C3AR1, CD14, CD40, CKB, CISH, CRK, MAPK14, VCAN, CTLA4, CYP24A1, DBP, DECR1, ATN1, EGF, EGR2, EPRS1, ESD, ETS1, EXTL3, GABPA, GC, GEM, HLA-C,
HMGB1, HMOX1, HSPA1L, IFNB1, IGH, IL1RAP, IL6ST, CXCL8, IL15, IRF5, KIR2DS1, KIR3DL2, LCN2, SH2D1A, EPCAM, MAP6, MBL2, CD46, NR3C2, MOG, MPO, MTR, MT-ND4, MTX1, NFE2L2,
NOS2, OVGP1, P2RX7, PFDN5, SLC25A3, PIK3CA, PIK3CB, PIK3CD, PIK3CG, PLXNA2, POMC, PPIA, MAPK1, MAPK3, MAP2K7, PSMB9, PTEN, PTPN2, PTPRF, REG1A, RLBP1, RPE, S100A1, S100B, CCL8,
CCL13, CCL20, STAT1, STAT4, TRBV20OR9-2, TGFBR3, TM7SF2, TRAF1, TRAF5, VEGFA, CXCR4, AIMP2, BAS, GEMIN2, SOCS1, SOCS3, SCAF11, AIMP1, KLF4, NHERF2, GRAP2, SOCS5, KNTC1, ZEB2, PTPRU,
CXCL13, AHSA1, BTG3, SMUG1, PLA2G15, ARIH1, RNF19A, POLDIP2, ACAD8, TRIB2, IL19, TBX21, MZB1, TRPV2, IL23A, ERAP1, TBC1D24, ATF7IP, MRAP, DPYSL5, CXCL16, ERAP2, RTN4R, VTCN1, TLR10,
BLTP1, ADO, DNER, TRIM69, HT, TICAM1, IFNL2, SUMO4, C1orf141, MIR30B, MIR326, PSS, LINC-ROR

Disease: Uveitis
UMLS: C0042164
